Organism: Homo sapiens
Source: Harmonizome dataset Pathway Commons Protein-Protein Interactions
Set type: interacting protein
Association: protein-protein associations from low-throughput or high-throughput protein-protein interaction data
Measurement: association by data aggregation

Genes (85):
MED17, MYZAP, GUSB, APOA2, MED10, TPP1, MED24, ARG1, VDAC1, STS, MED30, HPCAL1, STK24, PIP, MED23, GAPDH, PRTN3, HSPA5, MED6, ATP6V1B2, AZU1, SCARB2, MED27, SLC25A6, ATP5F1A,
CUL2, MED20, ALPP, SERPINH1, MED28, MED15, AZGP1, MED16, GLB1, MYLK2, MED7, DDOST, GBA1, MED9, MED4, CDK19, CCNC, CREB3, HIF1A, ARL8B, NPM1, ATP6V0D1, ESR1, MED13, MED1,
MAOA, MPO, ACTB, CAPN6, BUD13, MED8, SHBG, ATP6V1A, LEPR, MED12, CLTCL1, MED18, SLC25A5, MED14, APOA1, CYP19A1, ASAH1, A2M, ATP5F1B, CKMT1A, MED13L, HSPD1, MED21, MED29, CLU,
MED22, CTSG, DLST, CDK2, MED31, CYP11A1, DSG1, ERC1, DDX5, MED11

Gene list: APOD
apolipoprotein D. This gene encodes a component of high density lipoprotein that has no marked similarity to other apolipoprotein sequences. It has a high degree of homology to plasma retinol-binding protein and other members of the alpha 2 microglobulin protein superfamily of carrier proteins, also known as lipocalins. This glycoprotein is closely associated with the enzyme lecithin:cholesterol acyltransferase - an enzyme involved in lipoprotein metabolism. [provided by RefSeq, Aug 2008] (NCBI Entrez Gene Database, 347)
Link: http://www.ncbi.nlm.nih.gov/gene/347
